Gene list: PMC10041518__F3
Species: Homo sapiens
Database: Harmonizome dataset PFOCR Pathway Figure Associations 2024
Description: Altered nucleoside handling facilitates cancer cell immune evasion (Pathway Figure Optical Character Recognition, )
Study: PMC10041518
Link: https://pfocr.wikipathways.org/figures/PMC10041518__F3.html
Set type: pathway
Association: protein-pathway associations extracted from figures in published literature
Measurement: association by literature curation

Genes (8):
IMPDH1 IMPDH2 GMPR AR PNP ADSL GMPS CD4
